# IPC-298

Organism: Homo sapiens
Source: Enrichr library DepMap CRISPR GeneDependency CellLines 2023
Set type: genes whose CRISPR knockout reduces the fitness of a cancer cell line
Resource: https://depmap.org/

Genes (440):
TAF4, DDX1, NDUFS1, COX11, CPD, MED19, NRAS, MESD, SDHB, STT3A, VPS52, TADA3, COA3, NDUFA6, WAPL, NFYA, ENPP7, MRPL17, DLD, MRPL16, SOX10, BAP1, GJA3, SPTSSA, RGPD4,
TRIM28, FURIN, MRPL47, AGAP2, MRPL40, NDUFAF3, PDS5A, NFE2L3, ERAL1, MRPL50, PPP6C, NDUFB6, MRPL48, PRAMEF18, POGZ, MED7, NDUFB8, IGLL1, CBLL1, CYFIP1, CPOX, AHCYL1, PDPR, FERMT2, LARP4,
MYCBP, MEAF6, RFK, EED, ZFC3H1, MLX, MRPS9, C9orf78, UQCC3, COX15, TPRKB, ACAD9, PTCD1, RHOC, KPNA6, H2BC3, PARS2, POLR1D, GNAQ, EMC4, SSBP1, UBXN4, UQCRB, LDB1, OLA1,
OR4N2, MMGT1, BRD2, SLC25A38, MALL, RTN4IP1, ATP5MG, MRPS7, CCND3, KIF22, COX5B, MRPL23, IDH3A, B4GALNT2, KLF16, PMVK, LIAS, NARS2, H3C4, SMG8, ZEB2, AMY2A, RPIA, SVBP, CARS2,
SSBP3, TFB1M, MTMR4, NDUFB2, ATP5MJ, TSFM, NDUFA9, COASY, PDCD6IP, DDA1, USF2, NSUN4, IBA57, JTB, ILK, OR4C46, DNLZ, ARNT, MED15, MAEA, OST4, CTDNEP1, EMC1, RPUSD4, WDR48,
GATC, MRPS17, COX19, WWTR1, TSR3, MRPL51, MRPL44, MIOS, NDUFA2, PSMF1, PLEKHM1, COX18, CFAP276, LIPT1, NDUFA1, OR9G1, EIF5AL1, CMC1, NDUFV2, ZC3H13, GTPBP8, DIDO1, FARS2, KRT4, NAA35,
ELMO2, COA5, UBE2V1, UBALD2, ITGAV, MRPL54, MTRF1L, PSMG1, PABIR1, MRPS33, EPC1, SYNCRIP, NDE1, DDX28, PTK2, TMEM242, KIF14, SAMD4A, UBE2H, UTP14A, FKBPL, IGF1R, ISCA1, FH, NACA2,
TRMT10C, RIC8A, NSMCE2, NDUFAF6, VEZF1, SCRT1, POLG2, MRPL42, MRPL12, RANBP1, SEC62, COG7, CAD, METTL17, TRAPPC13, HSPA14, DHX30, NDUFA10, VEZT, MRPS30, USP32, KEAP1, SCO1, MRPL19, SDHAF2,
PET117, DPY30, COA6, VPS39, IMMT, ZMYND8, PGM3, FOXRED1, MRPS6, TEAD1, HSD17B10, MRPS2, THAP5, ARF1, HIKESHI, ZC3H10, SINHCAF, CEP55, MRPS27, MAPRE1, MED24, DMAC2, GLRX5, ZNF91, TUFM,
UQCRQ, SLC4A7, FASN, ADAT3, MRPL28, CAND1, UBE2G2, PNISR, MRPL9, CENPP, COA7, DICER1, JUNB, MRPL14, KRTAP4-9, TM2D3, MTIF2, EXOC8, NDUFS3, CYC1, YTHDF2, PDHB, LENG1, CNOT2, TEDC2,
PPA2, AARS2, MRPS31, NSMCE1, DET1, MATR3, MBTPS2, SFTA2, PPME1, C18ORF21, TSLIG3B, COX14, GART, GTPBP10, SCG5, NCKAP1, NDUFS7, YME1L1, TUBD1, AIFM1, MRE11, THAP12, PEX1, KDM8, COQ7,
DOT1L, TRIT1, GOLGA8R, RBFA, SHOC2, NDUFA8, LENEP, ATP5ME, MRPS18B, ECSIT, MRPL3, EXOC2, TLN1, EHMT2, DMRTB1, SLC19A2, NDUFAF5, UBA6, TRMT6, DRAP1, TOMM70, FOSL1, VPS53, MEN1, C1QBP,
ACACA, DARS2, VPS29, ARHGAP11A, KDM5C, SCAF1, PIAS1, SNRPA, PRKAR1A, TWNK, NR2C2AP, NDUFA13, LCMT1, RCC1L, CYB5B, COP1, MRPL24, NDUFV1, PRDM10, FCHO2, GLS, TRUB2, HCCS, ASCC3, GATB,
TAF1D, RPRD1B, MRPL20, HNRNPF, MRPL11, BCS1L, ABHD17A, FAF2, DLST, PRKCE, WDR26, BTAF1, NUBPL, NDUFAF7, IL17D, MRPL58, MICOS10, HEATR3, VCL, TRMT61A, GFM1, TRAPPC2L, MRPL15, VPS16, SDHA,
TADA2A, MRPS25, CHTOP, KRTAP5-3, ARPC2, PRORP, SUZ12, PDCD5, LARS2, PTP4A1, COX6B1, ATXN10, IMPDH2, MTERF3, UQCC1, EARS2, COX6C, LENG8, CDS2, MRM2, CHD8, TIMMDC1, RTRAF, ATP1B3, POLG,
IRS2, CEP152, FASTKD5, FZR1, ORC3, ITM2B, TSEN34, RRAGA, RHOA, SOX9, NSRP1, SAP130, NDUFB11, NDUFC1, MTG1, HUS1, GFM2, NDUFB5, TMEM41B, MRPL18, PRCC, GOLT1B, QRSL1, CIMAP3, CAMLG,
LSM14A, GOT2, SURF1, MAPK1, PET100, NDUFS2, HARS2, CNBP, MRPS28, MED23, TEN1, MRPS26, UBE2Z, RAF1, RARS2, RAB7A, HSD17B12, TM2D1, UMPS, MRPS15, MED10, UQCC2, KLHL27, DMAC1, SPTLC2,
TAF13, MT1G, ELOA, CCDC6, POLR3D, PFAS, MRPS35, COX4I1, COX10, NDUFA3, ATP23, EIF5B, GOLGA6L6, RMND5A, SLC25A26
